molecular function (GO:0003674)
Mus musculus, miEAA, GO Annotations indirect mature

microRNAs (666):
mmu-let-7a-5p, mmu-let-7b-5p, mmu-let-7c-5p, mmu-let-7d-5p, mmu-let-7e-5p, mmu-let-7f-5p, mmu-let-7g-5p, mmu-let-7i-5p, mmu-miR-100-3p, mmu-miR-101a-3p, mmu-miR-101b-3p, mmu-miR-101c, mmu-miR-103-3p, mmu-miR-105, mmu-miR-106a-5p, mmu-miR-106b-5p, mmu-miR-107-3p, mmu-miR-10a-5p, mmu-miR-10b-5p, mmu-miR-1187, mmu-miR-1188-5p, mmu-miR-1190, mmu-miR-1191a, mmu-miR-1192, mmu-miR-1193-5p,
mmu-miR-1194, mmu-miR-1195, mmu-miR-1197-3p, mmu-miR-1198-5p, mmu-miR-1199-5p, mmu-miR-122-5p, mmu-miR-1224-5p, mmu-miR-124-3p, mmu-miR-1251-5p, mmu-miR-125a-3p, mmu-miR-125a-5p, mmu-miR-125b-2-3p, mmu-miR-125b-5p, mmu-miR-1264-3p, mmu-miR-1264-5p, mmu-miR-126a-5p, mmu-miR-127-3p, mmu-miR-128-3p, mmu-miR-129-1-3p, mmu-miR-129-2-3p, mmu-miR-129-5p, mmu-miR-1298-5p, mmu-miR-1306-5p, mmu-miR-130a-3p, mmu-miR-130b-3p,
mmu-miR-132-3p, mmu-miR-134-5p, mmu-miR-135a-5p, mmu-miR-135b-5p, mmu-miR-136-5p, mmu-miR-137-3p, mmu-miR-138-5p, mmu-miR-139-3p, mmu-miR-139-5p, mmu-miR-140-5p, mmu-miR-141-3p, mmu-miR-142a-3p, mmu-miR-142a-5p, mmu-miR-143-3p, mmu-miR-144-3p, mmu-miR-145a-5p, mmu-miR-146a-3p, mmu-miR-148a-3p, mmu-miR-148b-3p, mmu-miR-149-5p, mmu-miR-150-5p, mmu-miR-151-3p, mmu-miR-152-3p, mmu-miR-153-3p, mmu-miR-155-5p,
mmu-miR-15a-5p, mmu-miR-15b-5p, mmu-miR-16-5p, mmu-miR-17-5p, mmu-miR-181a-5p, mmu-miR-181b-5p, mmu-miR-181c-5p, mmu-miR-181d-5p, mmu-miR-183-5p, mmu-miR-1839-5p, mmu-miR-1843a-5p, mmu-miR-1843b-3p, mmu-miR-185-5p, mmu-miR-186-5p, mmu-miR-187-3p, mmu-miR-188-3p, mmu-miR-188-5p, mmu-miR-1892, mmu-miR-1894-3p, mmu-miR-1894-5p, mmu-miR-1896, mmu-miR-1897-3p, mmu-miR-1897-5p, mmu-miR-18a-5p, mmu-miR-18b-5p,
mmu-miR-1900, mmu-miR-1901, mmu-miR-1902, mmu-miR-1903, mmu-miR-1904, mmu-miR-1906, mmu-miR-1907, mmu-miR-190a-5p, mmu-miR-190b-5p, mmu-miR-1912-3p, mmu-miR-192-5p, mmu-miR-1927, mmu-miR-1928, mmu-miR-1929-5p, mmu-miR-1930-5p, mmu-miR-1931, mmu-miR-1932, mmu-miR-1933-3p, mmu-miR-1933-5p, mmu-miR-1934-5p, mmu-miR-1936, mmu-miR-1938, mmu-miR-194-5p, mmu-miR-1941-3p, mmu-miR-1942,
mmu-miR-1943-5p, mmu-miR-1946a, mmu-miR-1946b, mmu-miR-1948-3p, mmu-miR-1949, mmu-miR-1950, mmu-miR-1951, mmu-miR-1952, mmu-miR-1953, mmu-miR-1954, mmu-miR-1955-3p, mmu-miR-1955-5p, mmu-miR-1956, mmu-miR-1958, mmu-miR-195a-5p, mmu-miR-1960, mmu-miR-1961, mmu-miR-1964-3p, mmu-miR-1964-5p, mmu-miR-1966-5p, mmu-miR-1967, mmu-miR-1968-5p, mmu-miR-1969, mmu-miR-196a-5p, mmu-miR-196b-5p,
mmu-miR-1970, mmu-miR-1971, mmu-miR-1981-5p, mmu-miR-1983, mmu-miR-199a-3p, mmu-miR-199a-5p, mmu-miR-199b-3p, mmu-miR-19a-3p, mmu-miR-19b-3p, mmu-miR-1a-3p, mmu-miR-1b-3p, mmu-miR-1b-5p, mmu-miR-200a-3p, mmu-miR-200b-3p, mmu-miR-200c-3p, mmu-miR-201-5p, mmu-miR-202-3p, mmu-miR-202-5p, mmu-miR-203-3p, mmu-miR-204-5p, mmu-miR-205-5p, mmu-miR-206-3p, mmu-miR-207, mmu-miR-208a-3p, mmu-miR-208a-5p,
mmu-miR-208b-3p, mmu-miR-20a-5p, mmu-miR-20b-5p, mmu-miR-210-3p, mmu-miR-211-5p, mmu-miR-212-3p, mmu-miR-212-5p, mmu-miR-2136, mmu-miR-214-3p, mmu-miR-215-5p, mmu-miR-216a-5p, mmu-miR-216b-5p, mmu-miR-218-5p, mmu-miR-2183, mmu-miR-22-3p, mmu-miR-221-3p, mmu-miR-222-3p, mmu-miR-223-3p, mmu-miR-224-5p, mmu-miR-23a-3p, mmu-miR-23b-3p, mmu-miR-24-3p, mmu-miR-25-3p, mmu-miR-26a-5p, mmu-miR-26b-5p,
mmu-miR-27a-3p, mmu-miR-27b-3p, mmu-miR-28b, mmu-miR-28c, mmu-miR-290a-3p, mmu-miR-290a-5p, mmu-miR-291a-3p, mmu-miR-291a-5p, mmu-miR-291b-3p, mmu-miR-291b-5p, mmu-miR-292a-3p, mmu-miR-292a-5p, mmu-miR-292b-5p, mmu-miR-294-3p, mmu-miR-294-5p, mmu-miR-295-3p, mmu-miR-295-5p, mmu-miR-296-5p, mmu-miR-297a-3p, mmu-miR-297a-5p, mmu-miR-297b-3p, mmu-miR-297b-5p, mmu-miR-297c-3p, mmu-miR-297c-5p, mmu-miR-298-5p,
mmu-miR-299a-3p, mmu-miR-29a-3p, mmu-miR-29b-3p, mmu-miR-29c-3p, mmu-miR-300-3p, mmu-miR-301a-3p, mmu-miR-301b-3p, mmu-miR-302a-3p, mmu-miR-302b-3p, mmu-miR-302c-3p, mmu-miR-302d-3p, mmu-miR-3057-3p, mmu-miR-3057-5p, mmu-miR-3058-5p, mmu-miR-3059-5p, mmu-miR-3060-3p, mmu-miR-3061-3p, mmu-miR-3062-5p, mmu-miR-3064-5p, mmu-miR-3065-5p, mmu-miR-3066-5p, mmu-miR-3067-5p, mmu-miR-3068-5p, mmu-miR-3070-2-3p, mmu-miR-3070-3p,
mmu-miR-3071-5p, mmu-miR-3072-3p, mmu-miR-3073a-5p, mmu-miR-3074-1-3p, mmu-miR-3074-2-3p, mmu-miR-3074-5p, mmu-miR-3075-5p, mmu-miR-3076-5p, mmu-miR-3077-3p, mmu-miR-3078-5p, mmu-miR-3079-3p, mmu-miR-3079-5p, mmu-miR-3082-3p, mmu-miR-3082-5p, mmu-miR-3083-5p, mmu-miR-3084-3p, mmu-miR-3085-3p, mmu-miR-3086-3p, mmu-miR-3086-5p, mmu-miR-3087-3p, mmu-miR-3088-3p, mmu-miR-3089-5p, mmu-miR-3090-3p, mmu-miR-3092-3p, mmu-miR-3093-3p,
mmu-miR-3093-5p, mmu-miR-3094-5p, mmu-miR-3095-3p, mmu-miR-3095-5p, mmu-miR-3097-3p, mmu-miR-3097-5p, mmu-miR-3098-5p, mmu-miR-3099-3p, mmu-miR-30a-5p, mmu-miR-30b-5p, mmu-miR-30c-5p, mmu-miR-30d-5p, mmu-miR-30e-5p, mmu-miR-3100-3p, mmu-miR-3100-5p, mmu-miR-3102-3p, mmu-miR-3102-5p, mmu-miR-3103-3p, mmu-miR-3104-3p, mmu-miR-3104-5p, mmu-miR-3105-3p, mmu-miR-3105-5p, mmu-miR-3106-5p, mmu-miR-3108-5p, mmu-miR-3109-3p,
mmu-miR-3110-3p, mmu-miR-3110-5p, mmu-miR-3112-5p, mmu-miR-3113-5p, mmu-miR-32-5p, mmu-miR-320-3p, mmu-miR-320-5p, mmu-miR-322-5p, mmu-miR-323-3p, mmu-miR-323-5p, mmu-miR-324-3p, mmu-miR-325-3p, mmu-miR-326-3p, mmu-miR-327, mmu-miR-328-3p, mmu-miR-329-3p, mmu-miR-33-5p, mmu-miR-330-5p, mmu-miR-331-3p, mmu-miR-335-3p, mmu-miR-335-5p, mmu-miR-337-3p, mmu-miR-338-3p, mmu-miR-338-5p, mmu-miR-339-5p,
mmu-miR-340-3p, mmu-miR-340-5p, mmu-miR-342-3p, mmu-miR-343, mmu-miR-344-3p, mmu-miR-344b-3p, mmu-miR-344c-3p, mmu-miR-344d-3p, mmu-miR-344e-3p, mmu-miR-344f-3p, mmu-miR-344f-5p, mmu-miR-344g-3p, mmu-miR-345-3p, mmu-miR-345-5p, mmu-miR-3470a, mmu-miR-3470b, mmu-miR-3471, mmu-miR-3472, mmu-miR-3473a, mmu-miR-3473b, mmu-miR-3473c, mmu-miR-3473d, mmu-miR-3474, mmu-miR-3475-3p, mmu-miR-34a-5p,
mmu-miR-34b-3p, mmu-miR-34b-5p, mmu-miR-34c-5p, mmu-miR-350-3p, mmu-miR-351-5p, mmu-miR-3552, mmu-miR-3572-3p, mmu-miR-361-5p, mmu-miR-362-3p, mmu-miR-362-5p, mmu-miR-363-3p, mmu-miR-363-5p, mmu-miR-365-3p, mmu-miR-367-3p, mmu-miR-369-3p, mmu-miR-370-3p, mmu-miR-374b-5p, mmu-miR-374c-5p, mmu-miR-376b-3p, mmu-miR-376c-3p, mmu-miR-377-3p, mmu-miR-378b, mmu-miR-379-5p, mmu-miR-380-3p, mmu-miR-380-5p,
mmu-miR-381-3p, mmu-miR-382-3p, mmu-miR-382-5p, mmu-miR-383-3p, mmu-miR-383-5p, mmu-miR-384-3p, mmu-miR-384-5p, mmu-miR-3961, mmu-miR-3962, mmu-miR-3963, mmu-miR-3964, mmu-miR-3965, mmu-miR-3966, mmu-miR-3967, mmu-miR-3968, mmu-miR-3969, mmu-miR-3970, mmu-miR-3971, mmu-miR-409-3p, mmu-miR-409-5p, mmu-miR-410-3p, mmu-miR-411-5p, mmu-miR-412-3p, mmu-miR-412-5p, mmu-miR-421-3p,
mmu-miR-423-3p, mmu-miR-425-5p, mmu-miR-429-3p, mmu-miR-431-5p, mmu-miR-432, mmu-miR-433-3p, mmu-miR-433-5p, mmu-miR-434-3p, mmu-miR-434-5p, mmu-miR-448-3p, mmu-miR-448-5p, mmu-miR-449a-5p, mmu-miR-449b, mmu-miR-449c-5p, mmu-miR-450a-5p, mmu-miR-450b-3p, mmu-miR-450b-5p, mmu-miR-451a, mmu-miR-452-3p, mmu-miR-453, mmu-miR-455-3p, mmu-miR-463-3p, mmu-miR-465a-3p, mmu-miR-465a-5p, mmu-miR-465b-3p,
mmu-miR-465b-5p, mmu-miR-465c-3p, mmu-miR-465c-5p, mmu-miR-466a-3p, mmu-miR-466a-5p, mmu-miR-466b-3p, mmu-miR-466c-3p, mmu-miR-466d-3p, mmu-miR-466d-5p, mmu-miR-466e-3p, mmu-miR-466e-5p, mmu-miR-466f, mmu-miR-466f-3p, mmu-miR-466f-5p, mmu-miR-466g, mmu-miR-466h-3p, mmu-miR-466h-5p, mmu-miR-466i-3p, mmu-miR-466i-5p, mmu-miR-466j, mmu-miR-466k, mmu-miR-466l-3p, mmu-miR-466l-5p, mmu-miR-466m-3p, mmu-miR-466m-5p,
mmu-miR-466n-3p, mmu-miR-466n-5p, mmu-miR-466o-3p, mmu-miR-466p-3p, mmu-miR-466p-5p, mmu-miR-466q, mmu-miR-467a-5p, mmu-miR-467b-3p, mmu-miR-467b-5p, mmu-miR-467c-3p, mmu-miR-467c-5p, mmu-miR-467d-3p, mmu-miR-467d-5p, mmu-miR-467e-3p, mmu-miR-467e-5p, mmu-miR-467f, mmu-miR-467g, mmu-miR-467h, mmu-miR-468-3p, mmu-miR-470-5p, mmu-miR-471-3p, mmu-miR-471-5p, mmu-miR-486a-5p, mmu-miR-486b-5p, mmu-miR-488-3p,
mmu-miR-489-3p, mmu-miR-490-3p, mmu-miR-490-5p, mmu-miR-491-5p, mmu-miR-493-3p, mmu-miR-494-3p, mmu-miR-495-3p, mmu-miR-497a-5p, mmu-miR-499-5p, mmu-miR-500-3p, mmu-miR-501-3p, mmu-miR-503-5p, mmu-miR-5046, mmu-miR-505-3p, mmu-miR-505-5p, mmu-miR-509-5p, mmu-miR-5098, mmu-miR-5101, mmu-miR-5106, mmu-miR-5107-5p, mmu-miR-5108, mmu-miR-511-3p, mmu-miR-511-5p, mmu-miR-5110, mmu-miR-5112,
mmu-miR-5113, mmu-miR-5114, mmu-miR-5116, mmu-miR-5119, mmu-miR-5120, mmu-miR-5121, mmu-miR-5123, mmu-miR-5125, mmu-miR-5126, mmu-miR-5127, mmu-miR-5129-5p, mmu-miR-5130, mmu-miR-5133, mmu-miR-5135, mmu-miR-532-3p, mmu-miR-532-5p, mmu-miR-539-3p, mmu-miR-539-5p, mmu-miR-540-3p, mmu-miR-541-5p, mmu-miR-542-3p, mmu-miR-543-3p, mmu-miR-544-3p, mmu-miR-544-5p, mmu-miR-546,
mmu-miR-547-3p, mmu-miR-5617-5p, mmu-miR-568, mmu-miR-574-5p, mmu-miR-582-3p, mmu-miR-590-3p, mmu-miR-592-5p, mmu-miR-599, mmu-miR-6356, mmu-miR-6380, mmu-miR-6407, mmu-miR-652-3p, mmu-miR-653-5p, mmu-miR-654-3p, mmu-miR-654-5p, mmu-miR-664-3p, mmu-miR-665-3p, mmu-miR-666-3p, mmu-miR-667-3p, mmu-miR-668-3p, mmu-miR-669a-3-3p, mmu-miR-669a-3p, mmu-miR-669a-5p, mmu-miR-669b-5p, mmu-miR-669c-3p,
mmu-miR-669c-5p, mmu-miR-669d-5p, mmu-miR-669e-5p, mmu-miR-669f-3p, mmu-miR-669f-5p, mmu-miR-669g, mmu-miR-669h-3p, mmu-miR-669i, mmu-miR-669j, mmu-miR-669k-3p, mmu-miR-669l-5p, mmu-miR-669m-3p, mmu-miR-669m-5p, mmu-miR-669n, mmu-miR-669o-3p, mmu-miR-669p-3p, mmu-miR-669p-5p, mmu-miR-670-5p, mmu-miR-671-5p, mmu-miR-673-5p, mmu-miR-674-5p, mmu-miR-675-3p, mmu-miR-676-5p, mmu-miR-677-5p, mmu-miR-679-3p,
mmu-miR-679-5p, mmu-miR-681, mmu-miR-682, mmu-miR-683, mmu-miR-684, mmu-miR-686, mmu-miR-687, mmu-miR-690, mmu-miR-6901-3p, mmu-miR-691, mmu-miR-6913-3p, mmu-miR-692, mmu-miR-693-3p, mmu-miR-693-5p, mmu-miR-694, mmu-miR-695, mmu-miR-6951-3p, mmu-miR-6955-3p, mmu-miR-696, mmu-miR-697, mmu-miR-698-3p, mmu-miR-7013-3p, mmu-miR-702-3p, mmu-miR-7028-3p, mmu-miR-703,
mmu-miR-704, mmu-miR-705, mmu-miR-706, mmu-miR-7078-3p, mmu-miR-7085-3p, mmu-miR-709, mmu-miR-710, mmu-miR-711, mmu-miR-7116-3p, mmu-miR-712-5p, mmu-miR-713, mmu-miR-714, mmu-miR-717, mmu-miR-721, mmu-miR-7212-3p, mmu-miR-7213-3p, mmu-miR-7231-3p, mmu-miR-741-3p, mmu-miR-742-3p, mmu-miR-743a-3p, mmu-miR-743b-3p, mmu-miR-743b-5p, mmu-miR-744-5p, mmu-miR-758-3p, mmu-miR-759,
mmu-miR-760-3p, mmu-miR-760-5p, mmu-miR-761, mmu-miR-762, mmu-miR-763, mmu-miR-764-3p, mmu-miR-764-5p, mmu-miR-767, mmu-miR-770-3p, mmu-miR-770-5p, mmu-miR-7a-5p, mmu-miR-7b-5p, mmu-miR-802-5p, mmu-miR-804, mmu-miR-8114, mmu-miR-871-3p, mmu-miR-871-5p, mmu-miR-872-3p, mmu-miR-873a-5p, mmu-miR-874-3p, mmu-miR-875-3p, mmu-miR-875-5p, mmu-miR-876-3p, mmu-miR-876-5p, mmu-miR-878-3p,
mmu-miR-878-5p, mmu-miR-879-5p, mmu-miR-880-3p, mmu-miR-881-3p, mmu-miR-882, mmu-miR-883a-3p, mmu-miR-883a-5p, mmu-miR-883b-3p, mmu-miR-883b-5p, mmu-miR-9-5p, mmu-miR-92a-3p, mmu-miR-92b-3p, mmu-miR-93-5p, mmu-miR-935, mmu-miR-9768-3p, mmu-miR-98-5p
